Disease: infantile cerebellar-retinal degeneration
Species: Drosophila melanogaster
Database: Alliance of Genome Resources disease annotations
Description: A neurodegenerative disease that is characterized by onset between ages 2 and 6 months of truncal hypotonia, athetosis, seizures, and ophthalmologic abnormalities, particularly optic atrophy and retinal degeneration.
Identifier: DOID:0050883
Synonyms: ICRD
Parent terms: is a autosomal recessive disease; is a optic atrophy; is a retinal degeneration; is a Psychomotor Disorders; is a Athetosis; is a primary cerebellar degeneration
Evidence codes: IEA electronic annotation

Associated genes (2):
- mAcon2 (Mitochondrial aconitase 2): implicated via orthology, IEA based on ACO2 (Hsa)
- mAcon1 (Mitochondrial aconitase 1): implicated, CEA (P{GD1348}unspecified) PMID:23438437 | implicated via orthology, IEA based on ACO2 (Hsa)
